# G Protein Signaling Pathways(Homo sapiens)

Organism: Homo sapiens
Source: Harmonizome dataset WikiPathways Pathways 2014
Set type: pathway

Genes (95):
GNAI2 GNG4 PRKACG AKAP12 PRKCD PRKCQ PRKAR2A PPP3CA AKAP3 ADCY8 AKAP9 PRKCZ PALM2AKAP2 GNG3 ADCY1 HRAS PDE8A AKAP13 PRKCB NRAS PDE4C GNG8 GNA13 GNB1 KCNJ3
AKAP10 PRKCA PDE8B PRKD1 PRKAR1A GNAO1 PDE4B PDE1B CALM3 ADCY5 PLCB3 ADCY2 GNA14 ARHGEF1 GNG13 CALM1 PRKACA GNAL PDE4A ADCY6 ITPR1 GNAZ GNG7 AKAP11 GNB2
ADCY4 LOC729966 PRKCH AKAP4 GNAI3 GNGT2 GNGT1 PRKACB ADCY3 GNA11 RHOA PRKD3 PDE4D RRAS AKAP7 PDE1A GNAQ AKAP8 PRKAR2B GNAS PRKCE GNAI1 AKAP6 PPP3CC ADCY7
GNA15 PRKAR1B GNG5 PDE7A GNG12 GNG11 GNA12 CALM2 PRKCG GNB3 PDE1C GNB5 GNG10 AKAP1 SLC9A1 ADCY9 PDE7B KRAS PRKCI AKAP5

Link: http://www.wikipathways.org/instance/WP35_r79952
